Organism: Rattus norvegicus
Source: Alliance of Genome Resources disease annotations
Evidence codes: IEA electronic annotation

Associated genes (1):
- Hsd3b7 (hydroxy-delta-5-steroid dehydrogenase, 3 beta- and steroid delta-isomerase 7): implicated via orthology, IEA based on HSD3B7 (Hsa)

Disease: congenital bile acid synthesis defect 1
A congenital bile acid synthesis defect characterized by progressive cholestatic liver disease, giant cell hepatitis, malabsorption of fat and fat-soluble vitamins, increased serum bilirubin and decreased serum cholesterol that has material basis in homozygous or compound heterozygous mutation in the HSD3B7 gene on chromosome 16p.
Identifier: DOID:0111071
Synonyms: 3-beta-hydroxy-delta-5-C27-steroid oxidoreductase deficiency; CBAS1; Congenital Bile Acid Synthesis Defect Type 1 (CBAS1); deficiency of 3-beta-hydroxy-delta-5-C27-steroid oxidoreductase; HSD3B7-RELATED CONDITION
Parent terms: is a congenital bile acid synthesis defect
